ZBTB22 (zinc finger and BTB domain containing 22)
Homo sapiens, ChEA3, ARCHS4 co-expression library

Content: the 300 genes whose expression follows the factor's most closely across public RNA-seq samples

Co-expressed genes (300):
ATXN7L3, PPP1R9B, CIC, APH1A, GNB2, PBX2, ZBTB7B, OGFR, RAB35, PNPLA6, FBRS, TMEM259, PKN1, SBNO2, ISY1-RAB43, WDTC1, ZNF865, BAG6, GRINA, GNAI2, SBF1, SH3BP5L, PLEKHM2, ANAPC2, TLE5,
BTBD2, NUCB1, SUN2, GRK2, TFE3, TAOK2, LRP10, PPP1R12C, DNAJC5, AKT1, MINK1, CSNK1G2, CENPB, INPPL1, ARAP1, RAB5C, NELFB, ARHGEF2, PPP6R1, MOGS, DCAF15, ZMIZ2, MAPKAPK2, RXRA, ERF,
PITPNM1, UPF1, CHPF2, SCAF1, MARK2, RAPGEF1, SZRD1, FBXL19, PPP1R18, EHBP1L1, PRRC2A, STAT6, KLF13, ABHD17A, PRKCSH, MXD4, RAB1B, CLCN7, KLF16, U2AF2, MAP3K11, PLXNB2, PACS1, SNRNP70, PCNX3,
DNM2, MYO9B, MAPK8IP3, CSK, CHMP4B, PIP5K1C, PRR12, MLLT6, DGCR2, RARA, SEPTIN9, LASP1, VASP, KDM5C, ZSWIM8, MED25, ZC3H7B, NADK, ARHGDIA, REXO1, GNB1, RXRB, SH3GLB2, EML3, CANT1,
INTS1, PTPA, IRF2BP1, PRKACA, CTDNEP1, STRN4, PARP10, NEURL4, TNK2, PGAP6, SDF4, TNRC18, ELF4, RPS6KA4, KHNYN, ZFAND3, DNAJB2, MLLT1, LENG8, ARHGEF11, LAMP1, RAB43, ARFGAP1, WDR82, GSK3A,
GMIP, NACC1, ARHGEF18, ARF3, DGKZ, MAP7D1, WDR81, PHC2, CTDSP1, EFHD2, CAPNS1, MGAT1, CHD3, USP19, STK11, TBC1D9B, ULK1, HLA-A, RGL2, TYK2, MAN2B1, ZYX, MBOAT7, STK40, SH3BP1,
ATN1, SREBF2, TNIP1, LMF2, DVL1, PTPN23, ADD1, SMG5, MEF2D, FLII, GAA, GRK6, NMTRS-TGA3-1, IGHD1-1, IGHD1-14, IGHD1-20, IGHD1-26, IGHD1-7, IGHD1OR15-1A, IGHD1OR15-1B, IGHD2-21, IGHD4-11, IGHD4-17, IGHD4-23, IGHD4-4,
IGHD4OR15-4A, IGHD4OR15-4B, IGHD5-12, IGHD5-18, IGHD5-24, IGHD5-5, IGHD5OR15-5A, IGHD5OR15-5B, IGHD6-13, IGHD6-19, IGHD6-25, IGHD6-6, IGHD7-27, IGHVIII-22-2, TRBD1, TRDD1, TRDD2, TRDD3, TRIM60P10Y, PLEKHO2, ELOCP4, SIRPA, TSPY21P, CMTR1, SKI,
IGHD3OR15-3A, IGHD3OR15-3B, SLC2A4RG, UNC93B1, ZNF787, ELOCP13, YWHAEP2, KRTAP5-14P, FMNL1, TMEM63B, EHD1, TRIM8, ARHGEF1, BCL9L, CCDC71, TSPY16P, NOP53, ITPK1, MTND3P3, NBEAL2, ERGIC1, ANXA6, ZDHHC8, HDAC10, GIT1,
LFNG, LEMD2, MAP2K2, ELOCP9, SCRIB, HDAC7, SGSM2, NFE2L1, MAP3K3, TGFB1, ARRB2, LDB1, TLN1, IGHD2OR15-2A, IGHD2OR15-2B, MIB2, XAB2, ZER1, CDY8P, UBE2Z, SLC38A10, TCIRG1, FAM53B, CAMTA2, TRAF7,
MAZ, SMCR8, PFKL, DENND4B, ZNF512B, ZDHHC18, GANAB, EEF2, SART1, TRIM25, ABR, MTND3P20, CAPN1, SPI1, IMPDH1, CLASRP, NCOR2, PKD1P1, NOP9, REPIN1, IQSEC1, KMT2B, CPSF1, HDAC5, UBTF,
HLA-B, ARL8A, ABCA7, NIBAN2, CLPTM1, JADE2, PBXIP1, PSAP, FURIN, INO80E, GRN, SYMPK, MYH9, VPS37C, ABTB1, CEP170B, TAP2, MAFK, XPO6, MVP, ZNF646, SMARCD2, HNRNPUL1, GAK, SCYL1
